# StemCell_Fukuzawa09_114genes

Organism: Homo sapiens
Source: GeneSigDB
Tissue: Stem Cell
Study organism: Human
Platform: affy_U133Plus2
Source paper: PMID 19137020, SuppTable2a1

Supplementary Table S2A. Representative Genes Highly Expressed in Group A compared to B When a gene is detected by multiple probe sets  the two probe sets showing the highest fold change are listed. Affymetrix and QPCR expression values are unbracketed and bracketed respectively in column 4. The following ABI assays were used for QPCR: DKK1  Hs.00183740; WIF1  Hs.00183662; SFRP4  Hs.00180066; MYF5  Hs.00271574; MYF6  Hs.00231165; BMP2; Hs.00154192; PRR16 (DSC534)  Hs.00706472; TGF-beta 2  Hs.00236092; PAX3  Hs.00240950; MEOX2  Hs.00741177; MET  Hs.00179845; FAP  Hs.00189476; EYA2  Hs.00193347; JAG2  Hs.00171432; Hs.00173664 QPCR for SFRP4  WIF1  DKK1  PAX3  EYA2  TGFB2  BMP2  and FAP was examined in a previous study comparing the expression levels between WT1-mutant and IGF2 LOI tumours (Fukuzawa et al.  Journal of Pathology  2008). 

Genes (61):
ADAM19 MEOX2 AXIN2 RARG OGN LGR5 TWIST1 NKD1 FGF18 CASQ2 TBX1 PITX2 DKK1 PRRX1 LEF1 LEPR MECOM NKD2 BCL9L CDH15 SFRP4 PAX3 RUNX1T1 MEF2C BMP3
TBX3 TGFB2 STIM2 DKK2 RUNX1 FST SIM2 SFRP2 FGF9 TCF4 TWIST2 ADAM12 PRR16 MMP2 LRP5L EYA2 MYF6 ABCG2 MYOD1 BMP1 VCAN DCN BMP2 MYF5 ATG9A
MSX1 SNAI1 JAG2 MYOG LBX1 MET SOX8 CDH13 GAD1 WIF1 ADAMTS19
